Organism: Pseudomonas aeruginosa PAO1
Source: Gene Ontology annotations
Aspect: biological process
Evidence codes: IEA electronic annotation

Genes annotated directly: involved in, IEA (19):
- PA1057 (monovalent cation/H+ antiporter subunit E)
- mgtE (Mg transporter MgtE)
- PA2435 (cation-transporting P-type ATPase)
- PA0397 (cation efflux system protein)
- PA5021 (sodium/hydrogen antiporter)
- PA3920 (metal transporting P-type ATPase)
- PA2135 (transporter)
- czcA (resistance-nodulation-cell division (RND) divalent metal cation efflux transporter CzcA)
- PA3660 (sodium/hydrogen antiporter)
- PA5529 (sodium/proton antiporter)
- PA1297 (metal transporter)
- kefB (glutathione-regulated potassium-efflux system protein KefB)
- trkH (potassium uptake protein TrkH)
- nhaP (Na+/H+ antiporter NhaP)
- PA3739 (sodium/hydrogen antiporter)
- PA5518 (potassium efflux transporter)
- PA1549 (cation-transporting P-type ATPase)
- PA3963 (transporter)
- PA3690 (metal-transporting P-type ATPase)

Further genes annotated to more specific terms (152):
atpA, atpB, atpD, atpE, atpF, bfrA, bfrB, cc4, ccmA, ccmB, ccmC, ccmF, ccoN1, ccoN2, ccoO1, ccoO2, ccoP1, ccoP2, ccoQ1, ccoQ2, cmaX, coIII, corA, coxA, coxB,
cyoA, cyoB, cyoC, cyoD, czcB, fecA, femA, femI, fepB, fepC, fepD, fepG, fiuA, foxA, fptA, fpvA, fpvB, fruA, gltP, hasR, kdpA, kdpB, kdpC, kdpF, kup,
lldP, mgtA, ndh, nhaB, norB, nosZ, nqrA, nqrB, nqrC, nqrD, nqrE, nqrF, nuoA2, nuoB, nuoD, nuoF, nuoG, nuoJ, nuoL, nuoM, nuoN, oprC, PA0151, PA0434, PA0521,
PA0781, PA0809, PA0846, PA1054, PA1055, PA1056, PA1058, PA1059, PA1190, PA1302, PA1322, PA1365, PA1429, PA1478, PA1496, PA1613, PA1697, PA1856, PA1873, PA1883, PA1922, PA2033, PA2252, PA2289, PA2407,
PA2410, PA2452, PA2482, PA2533, PA2604, PA2910, PA2911, PA2914, PA3233, PA3268, PA3538, PA3573, PA3641, PA3839, PA3851, PA4133, PA4136, PA4156, PA4334, PA4358, PA4430, PA4431, PA4467, PA4514, PA4532,
PA4629, PA4675, PA4707, PA4709, PA4822, PA4837, PA4880, PA4897, PA5248, PA5435, PA5473, PA5498, PA5530, pcaT, pfeA, phuR, pirA, pntAA, pntAB, pntB, putP, pvcD, tonB, tonB2, trkA,
znuB, znuC

GO term: monoatomic cation transport
The directed movement of a monoatomic cation, into, out of or within a cell, or between cells, by means of some agent such as a transporter or pore. Monatomic cations (also called simple cations) are positively charged ions consisting of exactly one atom.
Identifier: GO:0006812
Parent terms: is a monoatomic ion transport
Child terms with annotated genes: metal ion transport (118); monoatomic cation transmembrane transport (109)
